Gene list: positive regulation of growth hormone secretion
Species: Homo sapiens
Database: Harmonizome dataset GO Biological Process Annotations
Description: Any process that increases the frequency, rate or extent of the regulated release of growth hormone from a cell. (Gene Ontology, GO_0060124)
Link: http://amigo.geneontology.org/amigo/term/GO:0060124
Set type: biological process
Association: gene-biological process associations from curated gene annotations
Measurement: association by literature curation

Genes (7):
- ADCYAP1 (adenylate cyclase activating polypeptide 1)
- DRD2 (dopamine receptor D2)
- GHRH (growth hormone releasing hormone)
- GHRHR (growth hormone releasing hormone receptor)
- GHRL (ghrelin and obestatin prepropeptide)
- OGA (O-GlcNAcase)
- SERP1 (stress associated endoplasmic reticulum protein 1)
